Organism: Homo sapiens
Source: Harmonizome dataset HuGE Navigator Gene-Phenotype Associations
Set type: phenotype
Association: gene-phenotype associations by automated GWAS curation
Measurement: genetic association by text-mining

Genes (22):
ACE, APOE, CCR5, CPB2, ELN, ENG, F13A1, F5, GP1BA, HPN, IL10, IL1B, IL6, ITGA2, ITGB3, LTBP4, MTHFR, NOS3, PLAT, SERPINA3, SERPINE1, TNF

Set: Aneurysm, Ruptured
